fibroblast
Homo sapiens, Harmonizome dataset GeneRIF Biological Term Annotations

A connective-tissue cell of mesenchymal origin that secretes proteins and especially molecular collagen from which the extracellular fibrillar matrix of connective tissue forms. (BRENDA Tissue and Enzyme Source Ontology, BTO_0000452)

Set type: biological term
Association: gene-biological term associations from literature-supported statements describing functions of genes
Measurement: association by literature curation

Genes (373):
PTTG1, HACD1, EDN1, WNT5A, FGFR3, BCL2L1, CCL11, SDC1, SPP1, DPT, PCNA, NAMPT, FGFR2, ANG, TACC3, MSX2, FBN1, ICAM1, DNM1L, TLR1, POSTN, OSM, STAT3, SURF1, PLG,
LTB4R, SFTPA1, CCL2, RPS6KA1, PPARG, CREG1, FGF12, CRISPLD2, GATA6, PTHLH, FGF23, RAPGEF3, RAPGEF4, IL15, ARHGAP35, EWSR1, AQP3, FGF2, FGF4, IQGAP1, MYH2, SNAI1, F2R, FGF10, CBX4,
IFNA2, FGFR1, SFN, HSPA9, LEF1, PTCH1, ST3GAL5, ITGB8, SDC4, BID, HTR2B, EGF, TNFSF10, SMAD3, H2AX, PRG2, IL7, PRKCE, BDKRB1, GBA1, CYSLTR1, THBS1, ILK, DKK1, KRAS,
PRKD2, F2, AHR, CEBPB, LMNA, PTX3, TP53, MIR16-1, TLR4, PIK3CG, L1CAM, ADRB3, GNL3, PROM1, PDGFB, MIR424, PIK3CA, SETX, IL33, SHC1, PKD1, COL6A1, TRPV1, ITGB1, DUSP1,
PDGFA, MIR196A1, BSG, TACC1, MAPK8, NTRK1, FN1, BRAF, IHH, TFAP2C, ETV6, KLF5, RHOA, IL18, MAP2K4, MAPK1, VTN, ADM, SHOX, GABRB3, THY1, CX3CL1, SULF1, JAM3, RASA1,
ITGB2, GJA1, CXCL8, KCMF1, DLL4, NUPR1, AGO2, RNASE3, NGFR, SLC6A8, SREBF1, FGF8, PSMC5, PDE4A, MIR198, SMAD2, PNPLA6, TIMP1, HMGCS2, TGFB3, IL4, ERBB3, FGF18, AKT1, SPRY2,
NR3C1, TLR2, R3HCC1, EIF3I, CXCL11, ETFB, SERPINE1, NSD2, FAS, SIRT1, IGFBP3, LRP1, FGFR4, IL33R, PTGS2, TAC1, ADIPOQ, COL3A1, CDKN1A, MIF, PLAUR, MIR99A, DDR1, SOS1, NGF,
NUDT5, FGF9, GREM1, PDHA1, PDHX, CHRM3, SS18, NOTCH1, PTK2, PHEX, NDUFS4, TGFBI, BDKRB2, FGF14, FGF5, MMP13, S100A4, SOD1, HPSE, PDGFRA, PLD1, CTSD, JUN, ACTA2, E2F1,
CHGA, XRCC6, GALNT3, FBLN1, MYC, MT-ATP6, LPAR1, FGF7, MAPK3, PREP, PFKFB4, NCK1, MMP1, CD40, TNF, MMP9, MAPK14, F8, AGT, ENTPD2, CSF1, TGM2, EGFR, CCL24, KL,
SLC23A1, MMP2, MME, EID1, KDR, CCL26, MMP14, ROCK1, IGFBP4, FGF1, TMPRSS11D, SYT1, ARHGEF26, TERT, SMAD4, HNRNPA1, TNFRSF12A, BTG2, PRKN, CRK, JAK2, TNFSF12, BPI, CREBBP, WNT10B,
RAP1A, PTK2B, FGF19, CD44, FGF20, MIR210, TNFRSF17, POMC, IL1R1, DCN, LPAR5, PTEN, FOXG1, TRPA1, CHI3L1, WNT7B, MAP3K1, CCL5, DDR2, KITLG, NCAM1, EGR1, RACK1, ANXA2, ESR1,
MYH4, KLB, PRKACA, F2RL1, NCK2, SRC, ALK, PKM, WNT3A, SHH, F11R, PTGER2, VCAM1, REG4, RAP1B, FGF21, ITGAV, IL1B, MIR21, FGFBP1, VHL, ROCK2, CEBPA, FH, COL1A1,
DPP4, LGALS3, HMOX1, GJB2, WNT2, PSEN1, SPARC, FAP, ACTB, WNT1, FRS2, FPR1, FBN2, IFNG, DIABLO, CCN2, CDKN2A, CCND1, TNFSF13, TRAF2, CHUK, TGFB1, HOXB7, CDKN2B, ADCY10,
CD40LG, SSX1, FLT1, SULF2, COL1A2, CASP1, IGF1, BCL2, RGCC, PRKCD, ABCA1, FBRS, CXCL14, MECP2, RUNX2, PLAU, GBA2, VEGFA, GLI1, GPRC6A, BMP4, CDK6, SLC23A2, PTH1R, IGFBP5,
IL13, ANPEP, IL6, BGLAP, LOXL2, ITGA2, CASR, PROK1, NOX4, IRS4, CHRM1, PDE1A, S1PR2, PIM1, COL18A1, AIF1, CTNNB1, ALOX5, RLN2, MIR196A2, GAMT, IGF2, ELAVL1
